# vaccinia

Organism: Homo sapiens
Source: Harmonizome dataset DISEASES Text-mining Gene-Disease Association Evidence Scores
Set type: disease
Association: gene-disease associations from automated text-mining of biomedical literature
Measurement: association by text-mining

A viral infectious disease that results_in infection, located_in skin, has_material_basis_in Vaccinia virus, which is used as a live vaccine against smallpox. The virus is transmitted_by contact with the vaccination site before it has healed, or transmitted_by fomites that have been contaminated with live virus from the vaccination site. The infection has_symptom rash, has_symptom fever, and has_symptom body aches. (Human Disease Ontology, DOID_3298)

Genes (293):
DUSP3, NTPCR, CYB5R3, ERVW-1, TOP3A, CD4, HLA-B, VRK2, VRK3, VRK1, LIG1, RNMT, RNGTT, TOP1, CD58, HLA-A, GLB1, LIG4, IL2, CD276, ACKR1, FURIN, LIG3, CDSN, AHCY,
KLC2, BANF1, GYPC, LAMP1, DTYMK, KLC3, DUSP13B, SRSF1, KLHL2, DDX19B, ZNF79, EIF2S1, VCP, KRAS, BDKRB1, KRT38, CYP2F1, PUM3, RBMS2, TWF2, DMBT1, CEACAM5, CSF2, NCBP2, ICAM1,
TARBP1, SHMT1, VASP, ZYX, C1R, PRODH, RNASET2, RAB24, GLRX, GFM2, PTPN12, PTPRD, RAB2A, PTS, HLA-C, CD80, ANK1, CD40LG, RAF1, SP6, RNASEH2A, TLR3, POLR2E, DHDH, PTPMT1,
LY75, PTPN11, SCG5, TACSTD2, CD79A, PFN4, MIA2, EXOSC4, MYD88, HIVEP3, IFNA1, CD40, KLK3, GUK1, C6, SLCO1C1, IL4, SH2D3A, PFN1, IFNAR1, SLCO4A1, DNAH8, PFN2, IL12A, CAPRIN1,
DNASE2B, SERINC5, GP2, WIPF3, PROS2P, PES1, TNF, RAB12, MGAM, FYRD1, HAS1, RAB1A, NXT1, PCSK6, SERPINB1, EIF4E, FBL, FHOD1, STRBP, KNTC1, CD300A, CD70, PRF1, PRNT, CSN1S1,
TLR9, TPBG, MIPEP, PLCB3, PSG5, RNASEL, STYX, PARP9, UAP1, PEBP4, PTPN1, UTY, CMKLR2, MLKL, SLC47A1, KIR2DS4, CYTH1, PENK, TTL, IRF7, HLA-DMB, HNRNPM, FBLL1, IRF3, PPP1R14A,
UNG, MUC1, CDK10, SEPTIN4, MLANA, SLCO1A2, ACRBP, LMLN, IL7R, LILRB1, TRIO, PTK2B, EIF4G1, RAB1B, SAG, CAVIN2, MAVS, DUSP6, GRB2, SERPINH1, RAPH1, IFNA10, PRIM1, ACTA1, NFYB,
NCK1, CYP2B6, TMPRSS11D, CCT4, MAPK1, ITSN1, C12orf57, HLA-E, CDC42, LRPAP1, PTPN3, LIPA, DHX9, BTG3, EIF4B, TEAD2, PDGFB, CYP1A2, SNRNP40, PDE6D, DSTN, CAV2, RIGI, POU2F1, CLMP,
TP53, RAP2A, ATG3, TEN1, FRK, SRC, CCR5, MTUS1, TSPO, LIMK2, CD27, ADGRB1, CXCL9, TLR8, AK6, PTGDR, THY1, NTSR1, STAB1, WIPF2, UCKL1, PMEL, CYP2A6, EIF2AK2, EPCAM,
UCK1, NFYA, PRKDC, LRRC38, YWHAG, HLTF, IL1B, MCAT, SLC10A1, HTR1F, SLCO1B1, BCL6B, MT-ATP8, CIITA, WAS, CYP4B1, RFX5, CD86, GZMB, RAP1B, PSMB10, TAT, STAT1, COA8, MX1,
NELFCD, SLC25A18, COIL, YWHAB, KSR1, UCK2, G3BP1, TNFSF18, AKT1, TMEM245, PAK1, CAMP, B2M, ENGASE, C1QTNF5, DUSP5, PCDH8, PDS5B, LPO, EIF2AK4, IL18R1, CDH17, ERF, CYP2C8, PPARD,
GAS1, ARHGAP18, ACP3, PCSK2, AXL, MBP, CAMKK2, EPS15, CSPG4, SFTPD, OCM2, PSMB4, LAMP2, WRAP73, SOS1, SLC22A2, TOP2B, ATP2C1
